# bile acid biosynthetic process

Organism: Homo sapiens
Source: Gene Ontology annotations
Aspect: biological process
Evidence codes: IBA biological aspect of ancestor; IDA direct assay; IEA electronic annotation; ISS sequence or structural similarity; TAS traceable author statement

The chemical reactions and pathways resulting in the formation of bile acids, any of a group of steroid carboxylic acids occurring in bile.

Genes annotated directly (13):
- ABCD3 (ATP binding cassette subfamily D member 3): involved in, ISS; IEA
- ACOX2 (acyl-CoA oxidase 2): involved in, IDA PMID:27884763
- AKR1D1 (aldo-keto reductase family 1 member D1): acts upstream of or within, IDA PMID:7508385 | involved in, IDA PMID:7508385; TAS; IEA
- BAAT (bile acid-CoA:amino acid N-acyltransferase): involved in, IDA PMID:12810727; IDA PMID:8034703; TAS
- CYP27A1 (cytochrome P450 family 27 subfamily A member 1): involved in, IDA PMID:11412116; IDA PMID:9660774; TAS; IEA
- CYP39A1 (cytochrome P450 family 39 subfamily A member 1): involved in, IDA PMID:10748047; TAS; IBA; IEA
- CYP7A1 (cytochrome P450 family 7 subfamily A member 1): involved in, IDA PMID:19965590; TAS; IEA; ISS; 1 more
- CYP7B1 (cytochrome P450 family 7 subfamily B member 1): involved in, TAS PMID:9802883; TAS; IBA; IEA
- CYP8B1 (cytochrome P450 family 8 subfamily B member 1): involved in, IDA PMID:30465713; IDA PMID:39214664; TAS; ISS; 1 more
- HSD17B10 (hydroxysteroid 17-beta dehydrogenase 10): involved in, IDA PMID:12917011; IEA
- HSD3B7 (hydroxy-delta-5-steroid dehydrogenase, 3 beta- and steroid delta-isomerase 7): involved in, TAS PMID:11067870; TAS
- SLC27A2 (solute carrier family 27 member 2): involved in, IDA PMID:11980911; TAS
- SLC27A5 (solute carrier family 27 member 5): involved in, IDA PMID:11980911; TAS

Genes annotated directly: involved in, TAS (7):
ABCB11, ACOT8, AKR1C4, CYP46A1, OSBP, OSBPL9, SCP2

Genes annotated directly: involved in, TAS; IEA (6):
- AMACR (alpha-methylacyl-CoA racemase)
- OSBPL1A (oxysterol binding protein like 1A)
- OSBPL2 (oxysterol binding protein like 2)
- OSBPL3 (oxysterol binding protein like 3)
- OSBPL6 (oxysterol binding protein like 6)
- OSBPL7 (oxysterol binding protein like 7)

Identifier: GO:0006699
Synonyms: bile acid anabolism; bile acid biosynthesis; bile acid formation; bile acid synthesis
Parent terms: is a bile acid metabolic process; is a monocarboxylic acid biosynthetic process
